GO term: establishment of epithelial cell polarity
Species: Xenopus laevis
Database: Gene Ontology annotations
Description: The specification and formation of anisotropic intracellular organization of an epithelial cell.
Identifier: GO:0090162
Parent terms: is a establishment of cell polarity
Child terms with annotated genes: establishment of epithelial cell apical/basal polarity (1)
Aspect: biological process
Evidence codes: IEA electronic annotation

Genes annotated directly: acts upstream of or within, IEA (4):
- frmd4a.L (FERM domain containing 4A L homeolog)
- frmd4b.S (FERM domain containing 4B S homeolog)
- fbf1.L (Fas (TNFRSF6) binding factor 1 L homeolog)
- frmd4b.L (FERM domain containing 4B L homeolog)

Further genes annotated to more specific terms (1):
- sfrp5.L (secreted frizzled-related protein 5 L homeolog)
